Set: CSTF2
Species: Homo sapiens
Database: Harmonizome dataset Pathway Commons Protein-Protein Interactions
Description: cleavage stimulation factor, 3' pre-RNA, subunit 2, 64kDa. This gene encodes a nuclear protein with an RRM (RNA recognition motif) domain. The protein is a member of the cleavage stimulation factor (CSTF) complex that is involved in the 3' end cleavage and polyadenylation of pre-mRNAs. Specifically, this protein binds GU-rich elements within the 3'-untranslated region of mRNAs. [provided by RefSeq, Jul 2008] (NCBI Entrez Gene Database, 1478)
Link: http://www.ncbi.nlm.nih.gov/gene/1478
Set type: interacting protein
Association: protein-protein associations from low-throughput or high-throughput protein-protein interaction data
Measurement: association by data aggregation

Genes (513):
ACLY, AHNAK, AIMP1, AIMP2, ALYREF, ANXA2, API5, APP, ARHGEF2, ASH2L, ASPH, ATAD3A, ATP5F1C, ATP5PB, ATXN2L, AUH, BABAM1, BAG6, BARD1, BRCA1, BUD23, BUD31, BYSL, C19orf53, C1QBP,
CAMK2G, CAPRIN1, CAVIN1, CCAR1, CCDC59, CCDC88C, CDC42, CDC5L, CDC73, CDKN2A, CELF1, CELF2, CENPV, CEP126, CFAP410, CHCHD1, CHD3, CIRBP, CKAP4, CKAP5, CMAS, CNBP, COL17A1, COLGALT1, CPSF1,
CPSF2, CPSF3, CPSF4, CPSF6, CPSF7, CPT1A, CRYBG1, CSDE1, CSTF1, CSTF3, CTNND1, CTR9, DAP3, DARS1, DARS2, DAZAP1, DBR1, DDB1, DDB2, DDX1, DDX17, DDX18, DDX21, DDX3X, DDX42,
DDX46, DDX47, DDX5, DDX50, DDX54, DDX55, DDX6, DHX15, DHX16, DHX8, DHX9, DIS3, DNAJC9, DUS3L, ECH1, EEF1E1, EEF1G, EFTUD2, EHHADH, EIF2AK2, EIF2S1, EIF2S2, EIF2S3, EIF3A, EIF3B,
EIF3C, EIF3D, EIF3E, EIF3F, EIF3G, EIF3H, EIF3I, EIF3K, EIF3L, EIF3M, EIF4B, EIF4G1, EIF4H, ELAVL1, ELP1, EMG1, EPRS1, ERG28, ERH, ERI1, ESRP2, EWSR1, EXOSC4, EXOSC5, FASTKD2,
FBL, FEZ1, FGFBP1, FIP1L1, FMR1, FUBP1, FUBP3, FUS, FXR1, G3BP1, G3BP2, GAPDH, GEMIN5, GET4, GRB7, GRSF1, GRWD1, GTF2B, GTF2I, GTPBP10, GVINP1, H1-0, H1-10, H1-2, H1-3,
H1-4, H1-5, H4C6, HADHB, HDLBP, HEXIM1, HMGB2, HMGB3, HNRNPA0, HNRNPA1, HNRNPA2B1, HNRNPA3, HNRNPAB, HNRNPD, HNRNPDL, HNRNPF, HNRNPH1, HNRNPH2, HNRNPH3, HNRNPK, HNRNPL, HNRNPLL, HNRNPM, HNRNPR, HNRNPU,
HNRNPUL2, HPSE, HSD17B4, HSPA1B, HSPA8, HSPA9, HTATSF1, IARS1, IFI16, IGF2BP1, IGF2BP2, IGF2BP3, IK, ILF2, ILF3, IMMT, IMP3, IQGAP1, KARS1, KAT5, KCNAB2, KCTD12, KHDRBS1, KHSRP, KMT2C,
KPNA2, KPNB1, LAD1, LARP1, LARP4, LARS1, LDHA, LDHB, LEO1, LIG3, LIN28B, LRPPRC, LRRC59, LSM1, LSM14A, LSM14B, LSM2, LSM3, LSM6, LSM7, LUC7L, LUC7L2, LUC7L3, MAP1S, MAP4,
MARK2, MARS1, MATR3, MAX, MCM3, MCM5, MED1, METTL16, MGME1, MOGS, MORF4L2, MPG, MPHOSPH10, MPO, MRM1, MRPL11, MRPL22, MRPS11, MRPS14, MRPS18B, MRPS18C, MRPS2, MRPS23, MRPS27, MRPS28,
MRPS31, MRPS34, MRPS35, MRPS9, MSH2, MTDH, MTHFD1, MTHFD1L, MTREX, MYBBP1A, NAA38, NCBP1, NOA1, NOB1, NONO, NOP14, NOP53, NOP9, NPM1, NSRP1, NSUN2, NSUN4, NUCLEOLIN, NUDT21, NUFIP2,
NUP153, NUSAP1, NXF1, PABPC1, PABPC4, PABPN1, PAF1, PALM2AKAP2, PARN, PARP1, PATL1, PCBP1, PCBP2, PECR, PEG10, PES1, PIP5K1A, PKP3, PLEC, PLK1, PLRG1, PNO1, POLD1, POLD2, POLD3,
POLDIP3, POLG, POLR1C, POLR2A, POLR2B, POLR2C, POLR2E, POLR2H, POLR2I, POLR3A, POLR3C, POLRMT, PPIL4, PPP1CA, PPP1R10, PRKDC, PRPF19, PRPF31, PRPF4, PRRC2A, PRRC2C, PSPC1, PTBP1, PTBP3, PTCD3,
PUF60, PUS7, PUS7L, QARS, RAMAC, RANBP2, RARS1, RARS2, RASAL3, RBBP5, RBM10, RBM12, RBM14, RBM15, RBM17, RBM19, RBM22, RBM26, RBM27, RBM3, RBM39, RBM4, RBM42, RBMX, RECQL,
RFC1, RFC2, RFC3, RFC5, RNMT, RPL17, RPL19, RPL21, RPL22, RPL23, RPL23A, RPL24, RPL26, RPL26L1, RPL27A, RPL3, RPL31, RPL32, RPL35, RPL36A, RPL38, RPL5, RPL7A, RPL8, RPLP2,
RPP38, RPS10, RPS11, RPS12, RPS13, RPS14, RPS15A, RPS17, RPS18, RPS2, RPS23, RPS24, RPS25, RPS26, RPS27, RPS28, RPS29, RPS3, RPS3A, RPS4X, RPS4Y1, RPS6, RPS7, RPS8, RPS9,
RPUSD2, RRP12, RSL1D1, RTCA, RTCB, RTRAF, S100A10, SAFB2, SART1, SEPTIN2, SEPTIN9, SERBP1, SF3A1, SF3A2, SF3A3, SF3B1, SF3B2, SF3B3, SF3B4, SF3B5, SFPQ, SGPL1, SHMT2, SLC25A3, SLIRP,
SND1, SNRNP200, SNRPA1, SNRPB2, SNRPD1, SNRPD2, SNRPD3, SOX15, SPATS2L, SREK1, SRP14, SRP9, SRPRB, SRRM1, SRRT, SRSF1, SRSF11, SRSF2, SRSF3, SRSF4, SRSF5, SRSF6, SRSF7, SSB, SSBP1,
STAU1, STRAP, STRBP, SUB1, SUPT4H1, SUPT5H, SYMPK, SYNCRIP, SYNE1, TAF1, TAF15, TARDBP, TFAM, TFB2M, TFPI, THRAP3, TIA1, TIAL1, TMEM214, TOP1, TOX4, TP53, TRIM25, TRIM28, TRIM29,
TRIM56, TRMT112, TRMT2A, TRMT6, TRMT61A, TSLIG2, TSLIG3A, TSLIG3B, TSLIG3C, TUBB, TUFM, TUT1, TXN, U2AF1, U2AF2, U2SURP, UBC, UBQLN1, UBQLN4, UHRF1, UPF1, USP10, USP39, WWOX, XRCC5,
XRCC6, XRN2, YARS2, YBX1, YBX3, YTHDF2, YTHDF3, YWHAE, ZC3H15, ZC3HAV1, ZCCHC8, ZFP91, ZNF787
